Relations of Homo sapiens DIPK2A in MSigDB transcription factor motif sets, through Pathway Commons

DIPK2A has its expression controlled by FOXF2; FOXO4; GABPA; GABPB2; GATA1; LEF1; MAZ; NF1; SP1; SPI1; TCF3; ZEB1.